Relations of Homo sapiens SMARCAD1 in curated interaction databases, through Pathway Commons

SMARCAD1 interacts with ACTL6A (BioGRID) [PMID 21549307]; ANAPC1 (BioGRID) [PMID 21549307]; ANAPC2 (BioGRID) [PMID 21549307]; ANAPC5 (BioGRID) [PMID 21549307]; ANAPC7 (BioGRID) [PMID 21549307]; ANK3 (BioGRID) [PMID 34079125]; ANP32A (BioGRID) [PMID 26344197]; ARID2 (BioGRID) [PMID 21549307]; BAZ1A (BioGRID) [PMID 21549307]; BEND3 (BioGRID) [PMID 21549307]; BIRC3 (BioGRID) [PMID 30948266]; BRD4 (BioGRID) [PMID 32416067]; CBS (IntAct) [PMID 35914814]; CBX3 (BioGRID) [PMID 21549307, 34079125]; CCT8L2 (BioGRID) [PMID 33961781]; CDC16 (BioGRID) [PMID 21549307]; CDC23 (BioGRID) [PMID 21549307]; CDC27 (BioGRID) [PMID 21549307]; CDC5L (IntAct/BioGRID) [PMID 20467437]; CDK7 (BioGRID) [PMID 36042349]; CEP19 (IntAct/BioGRID) [PMID 26638075, 33961781]; CFAP418 (IntAct) [PMID 36233334]; CHD4 (BioGRID) [PMID 21549307]; COIL (BioGRID) [PMID 34079125]; CPSF1 (BioGRID) [PMID 21549307].
SMARCAD1 interacts with CPSF2 (BioGRID) [PMID 21549307]; CPSF3 (BioGRID) [PMID 21549307]; CSNK2A1 (BioGRID) [PMID 21549307]; CUL3 (BioGRID) [PMID 35563538]; CUL4B (BioGRID) [PMID 28225217]; DDX17 (BioGRID) [PMID 21549307]; DDX19A (BioGRID) [PMID 21549307]; DDX3X (BioGRID) [PMID 21549307]; DDX5 (BioGRID) [PMID 21549307]; DHX9 (BioGRID) [PMID 21549307]; DMAP1 (BioGRID) [PMID 21549307]; DNAJA2 (BioGRID) [PMID 21549307]; DNAJB6 (BioGRID) [PMID 33957083]; DNAJB8 (BioGRID) [PMID 33957083]; DNAJC8 (BioGRID) [PMID 33957083]; DNAJC9 (BioGRID) [PMID 33957083]; DOK4 (IntAct/BioGRID) [PMID 26186194, 28514442, 33961781]; E2F6 (BioGRID) [PMID 21549307]; EEF1AKMT3 (BioGRID) [PMID 33961781]; EFTUD2 (BioGRID) [PMID 28515276]; EHMT1 (BioGRID) [PMID 21549307]; EHMT2 (BioGRID) [PMID 21549307]; EPHA2 (IntAct/BioGRID) [PMID 26496610]; ESR2 (IntAct) [PMID 25604459]; FOXL1 (IntAct/BioGRID) [PMID 25609649].
SMARCAD1 interacts with FUBP3 (BioGRID) [PMID 21549307]; GNE (BioGRID) [PMID 22863883]; GTF3C1 (BioGRID) [PMID 21549307]; GTF3C2 (BioGRID) [PMID 21549307]; GTF3C3 (BioGRID) [PMID 21549307]; GTF3C4 (BioGRID) [PMID 21549307]; GTF3C5 (BioGRID) [PMID 21549307]; H2BC10 (BioGRID) [PMID 34079125]; H2BC4 (BioGRID) [PMID 34079125]; H2BC6 (BioGRID) [PMID 34079125]; H2BC7 (BioGRID) [PMID 34079125]; H2BC8 (BioGRID) [PMID 34079125]; H3-3A (BioGRID) [PMID 36089195]; H3-3B (BioGRID) [PMID 36089195]; H3C1 (BioGRID) [PMID 36089195]; H3C10 (BioGRID) [PMID 36089195]; H3C11 (BioGRID) [PMID 36089195]; H3C12 (BioGRID) [PMID 36089195]; H3C2 (BioGRID) [PMID 36089195]; H3C3 (BioGRID) [PMID 36089195]; H3C4 (BioGRID) [PMID 36089195]; H3C6 (BioGRID) [PMID 36089195]; H3C7 (BioGRID) [PMID 36089195]; H3C8 (BioGRID) [PMID 36089195]; HDAC1 (BioGRID) [PMID 21549307].
SMARCAD1 interacts with HDAC2 (BioGRID) [PMID 21549307]; HELLS (BioGRID) [PMID 21549307]; HNRNPD (BioGRID) [PMID 21549307]; HNRNPH1 (BioGRID) [PMID 21549307]; HNRNPK (BioGRID) [PMID 21549307]; HNRNPL (BioGRID) [PMID 21549307]; HNRNPM (BioGRID) [PMID 21549307]; HNRNPR (BioGRID) [PMID 21549307]; HNRNPU (BioGRID) [PMID 21549307]; HUWE1 (BioGRID) [PMID 35831314]; ILF3 (BioGRID) [PMID 21549307]; KDM1A (BioGRID) [PMID 21549307]; KHDRBS1 (BioGRID) [PMID 21549307]; KIF13A (BioGRID) [PMID 22863883]; L3MBTL2 (BioGRID) [PMID 21549307]; LAS1L (BioGRID) [PMID 21549307]; LMNB1 (BioGRID) [PMID 21549307]; MAD2L1 (BioGRID) [PMID 33961781]; MATR3 (BioGRID) [PMID 21549307]; MDN1 (BioGRID) [PMID 21549307]; MLH1 (BioGRID) [PMID 31843968]; MSH2 (IntAct/BioGRID) [PMID 18675275, 21549307, 31843968, 33961781, 34591612, 35784486]; MSH3 (BioGRID) [PMID 21549307]; MSH6 (BioGRID) [PMID 21549307, 35271311]; MTA2 (BioGRID) [PMID 21549307].
SMARCAD1 interacts with MTA3 (BioGRID) [PMID 21549307]; MYC (IntAct/BioGRID) [PMID 17353931, 29467282]; NBR1 (BioGRID) [PMID 33545068]; NONO (BioGRID) [PMID 21549307]; NOPCHAP1 (BioGRID) [PMID 35831314]; NR2F2 (BioGRID) [PMID 21549307]; NTRK1 (BioGRID) [PMID 25921289]; NUDCD2 (BioGRID) [PMID 32665550]; NUMA1 (IntAct/BioGRID) [PMID 21549307, 30021884]; NUP43 (BioGRID) [PMID 37689310]; PARP1 (BioGRID) [PMID 21549307, 34079125]; PBRM1 (BioGRID) [PMID 21549307]; PCBP1 (BioGRID) [PMID 21549307]; PCNA (BioGRID) [PMID 21549307]; PDE2A (BioGRID) [PMID 33087821]; PELP1 (BioGRID) [PMID 21549307]; PLEKHA4 (BioGRID) [PMID 31091453]; POLR1E (BioGRID) [PMID 21549307]; POLR1G (BioGRID) [PMID 34079125]; PRKDC (BioGRID) [PMID 21549307]; PRKN (BioGRID) [PMID 35256949, 35509820]; PRPF19 (BioGRID) [PMID 21549307]; PTBP1 (BioGRID) [PMID 21549307]; RAB3GAP2 (BioGRID) [PMID 22863883]; RAD50 (BioGRID) [PMID 21549307].
SMARCAD1 interacts with RBAK (BioGRID) [PMID 21549307]; RBM47 (BioGRID) [PMID 29395067]; RBPJ (BioGRID) [PMID 36129980]; RFC2 (BioGRID) [PMID 21549307]; RFC3 (BioGRID) [PMID 21549307]; RFC4 (BioGRID) [PMID 21549307]; RFC5 (BioGRID) [PMID 21549307]; RICTOR (BioGRID) [PMID 35973513]; RING1 (BioGRID) [PMID 21549307]; RPL4 (IntAct/BioGRID) [PMID 30021884]; RUVBL1 (BioGRID) [PMID 21549307]; RUVBL2 (BioGRID) [PMID 21549307]; SF3B2 (BioGRID) [PMID 21549307]; SF3B3 (BioGRID) [PMID 21549307]; SIN3A (BioGRID) [PMID 21549307]; SMARCA4 (BioGRID) [PMID 21549307]; SMARCA5 (BioGRID) [PMID 21549307]; SMARCB1 (BioGRID) [PMID 21549307]; SMARCC1 (BioGRID) [PMID 21549307]; SMARCC2 (BioGRID) [PMID 21549307]; SMARCD2 (BioGRID) [PMID 21549307]; SMARCE1 (BioGRID) [PMID 21549307]; SMC1A (BioGRID) [PMID 21549307]; SMC3 (BioGRID) [PMID 21549307]; SNRNP40 (BioGRID) [PMID 37689310].
SMARCAD1 interacts with SNRPD3 (BioGRID) [PMID 26344197]; SNW1 (IntAct/BioGRID) [PMID 20467437]; SRSF1 (BioGRID) [PMID 21549307]; SSRP1 (BioGRID) [PMID 21549307]; SUMO1 (IntAct/BioGRID) [PMID 35044719]; SUMO2 (BioGRID) [PMID 32786267]; SUPT16H (BioGRID) [PMID 21549307, 26344197]; SYMPK (BioGRID) [PMID 21549307]; TIPARP (BioGRID) [PMID 35439318]; TMPO (BioGRID) [PMID 21549307]; TOP2A (BioGRID) [PMID 21549307]; TOPBP1 (BioGRID) [PMID 28063255]; TRIM28 (BioGRID) [PMID 18675275, 20508149, 21549307, 29284678, 29955894, 31204252 and 3 more]; TRIM67 (BioGRID) [PMID 36215168]; TRMT2A (IntAct/BioGRID) [PMID 28514442, 33961781]; U2AF2 (BioGRID) [PMID 21549307]; USP7 (BioGRID) [PMID 21549307]; WDR18 (BioGRID) [PMID 21549307]; WDR33 (BioGRID) [PMID 21549307]; WIZ (BioGRID) [PMID 21549307]; XRCC5 (BioGRID) [PMID 21549307]; XRCC6 (BioGRID) [PMID 21549307]; YY1 (BioGRID) [PMID 21549307]; ZC3H18 (BioGRID) [PMID 21549307]; ZNF136 (BioGRID) [PMID 33961781].
SMARCAD1 interacts with ZNF211 (IntAct/BioGRID) [PMID 28514442, 33961781]; ZNF214 (IntAct/BioGRID) [PMID 28514442, 33961781]; ZNF235 (BioGRID) [PMID 21549307]; ZNF24 (BioGRID) [PMID 21549307]; ZNF302 (BioGRID) [PMID 21549307]; ZNF324 (BioGRID) [PMID 21549307]; ZNF324B (IntAct/BioGRID) [PMID 28514442, 33961781]; ZNF330 (BioGRID) [PMID 34079125]; ZNF418 (BioGRID) [PMID 33961781]; ZNF44 (BioGRID) [PMID 33961781]; ZNF460 (BioGRID) [PMID 21549307, 33961781]; ZNF484 (BioGRID) [PMID 33961781]; ZNF514 (BioGRID) [PMID 33961781]; ZNF550 (IntAct/BioGRID) [PMID 28514442, 33961781]; ZNF562 (IntAct/BioGRID) [PMID 26186194, 28514442, 33961781]; ZNF566 (BioGRID) [PMID 21549307]; ZNF649 (BioGRID) [PMID 21549307]; ZNF669 (IntAct/BioGRID) [PMID 28514442, 33961781]; ZNF689 (BioGRID) [PMID 21549307, 33961781]; ZNF764 (IntAct/BioGRID) [PMID 28514442, 33961781]; ZNF785 (IntAct/BioGRID) [PMID 28514442, 33961781]; ZNF8 (BioGRID) [PMID 21549307]; ZNF816 (IntAct/BioGRID) [PMID 28514442, 33961781]; ZNF829 (BioGRID) [PMID 21549307]; ZRANB1 (BioGRID) [PMID 35944360].